Organism: Candida parapsilosis CDC317
Source: Gene Ontology annotations
Aspect: biological process
Evidence codes: IEA electronic annotation

Genes annotated directly (1):
- CDC42 (Rho family GTPase): acts upstream of or within, IEA

Further genes annotated to more specific terms (3):
- CBK1 (serine/threonine protein kinase)
- RSP5 (NEDD4 family E3 ubiquitin-protein ligase)
- YPT31 (Rab family GTPase)

GO term: regulation of vesicle-mediated transport
Any process that modulates the rate, frequency, or extent of vesicle-mediated transport, the directed movement of substances, either within a vesicle or in the vesicle membrane, into, out of or within a cell.
Identifier: GO:0060627
Parent terms: is a regulation of cellular process; is a regulation of transport
Regulates: regulates vesicle-mediated transport
Child terms with annotated genes: regulation of exocytosis (3); regulation of Golgi to plasma membrane protein transport (1); regulation of endocytic recycling (1)
